microRNA set: keratan sulfate biosynthetic process (GO:0018146)
Species: Mus musculus
Database: miEAA, GO Annotations indirect mature

microRNAs (6):
mmu-miR-301b-3p, mmu-miR-96-5p, mmu-miR-182-5p, mmu-miR-181a-5p, mmu-miR-19b-3p, mmu-miR-129-5p
